Organism: Homo sapiens
Source: miEAA, NPInter precursor

microRNAs (5):
- hsa-mir-194-2
- hsa-mir-216b
- hsa-mir-30c-1
- hsa-mir-320a
- hsa-mir-6838

microRNA set: TM9SF3
